HuBMAP ASCT+B Annotations
Organism: Homo sapiens
Source: Harmonizome
Anatomical structure and cell type biomarker annotations from the HuBMAP ASCT+B tables

ADAMTS17, POU6F2, RORB, TRPC3 (Brain_CT2_ULIT 133)
IL3RA (Small intestine_CT1_dendritic cell)
PTGDR2 (Large intestine_CT1_eosinophil)
C1QL1, GRIN2C, UNC5B (Brain_CT2_LLC 266)
ACP3, KLK3, MSMB (Prostate gland_CT1_luminal epithelia)
ADAMTS16, CBLN2, SNTG2 (Brain_CT2_DLIT 146)
TRPV1 (Peripheral nervous system_CT4_jugular ganglion TRPV1 neuron)
CLDN5, PECAM1, SELE (Ureter_CT2_endothelial cell of ureter)
AVP (Brain_CT2_Splat 410)
SQSTM1 (Large intestine_CT1_squamou)
NTS, RGS16 (Brain_CT2_Thex 458)
CXCL14, EYA2, PTPRQ, RXFP1 (Brain_CT2_EMSN 226)
GPC5, NPFFR2, VAV3 (Brain_CT2_Inh L5-6 PVALB KCNIP2)
LYVE1 (Large intestine_CT1_ILF lymphatic endothelium)
KLRC1, NCAM1 (Fallopian tube_CT1_Natural killer cell)
RSPO3, SST, TCF7L2 (Brain_CT2_Splat 382)
CD207 (Fallopian tube_CT1_Langerhans cell)
CDH13, MEIS2, NDST4, PRLR, RXFP1 (Brain_CT2_Amex 405)
CD68, S100B (Spleen_CT2_Interdigitating Dendritic Cell)
DCSTAMP, PTGER3 (Brain_CT2_Amex 154)
CFTR, PDX1 (Pancreas_CT3_Simple columnar epithelial cell)
CD2, CD5, CD7, CD8A (Large intestine_CT1_CD8+ T cell)
AICDA, CD27, KRT20 (Spleen_CT1_Germinal Center B Cell)
IL3RA (Large intestine_CT1_dendritic cell)
MYO5B, PRTG, TAC1 (Brain_CT2_MGE 236)
COL1A2, COL2A1, DCN, MFAP4 (Extrapulmonary bronchus_CT1_tracheobronchial chondrocyte)
VIP (Peripheral nervous system_CT4_celiac ganglion VIP neuron)
EDNRA, TAC3 (Brain_CT2_MGE 252)
PDGFD (Brain_CT2_ULIT 123)
ADAMTSL1, FBN2, MCUB, MME, SOX6 (Brain_CT2_MGE 242)
